Hypophthalmichthys molitrix: curated Gene Ontology annotations
Source: UniProt-GOA
Evidence codes: ISS sequence or structural similarity

cytoplasm (cellular component, GO:0005737)
- rpl15 (Large ribosomal subunit protein eL15): located in, ISS

extracellular region (cellular component, GO:0005576)
- cga (Glycoprotein hormones alpha chain): located in, ISS

follicle-stimulating hormone complex (cellular component, GO:0016914)
- cga: part of, ISS

follicle-stimulating hormone activity (molecular function, GO:0016913)
- cga: enables, ISS

G protein-coupled receptor signaling pathway (biological process, GO:0007186)
- cga: involved in, ISS

negative regulation of apoptotic process (biological process, GO:0043066)
- Q4VW70 (Leptin): involved in, ISS

positive regulation of estradiol secretion (biological process, GO:2000866)
- Q4VW70: involved in, ISS

positive regulation of female gonad development (biological process, GO:2000196)
- Q4VW70: involved in, ISS

positive regulation of luteinizing hormone secretion (biological process, GO:0033686)
- Q4VW70: involved in, ISS

positive regulation of progesterone secretion (biological process, GO:2000872)
- Q4VW70: involved in, ISS

positive regulation of steroid biosynthetic process (biological process, GO:0010893)
- cga: involved in, ISS

regulation of signaling receptor activity (biological process, GO:0010469)
- cga: involved in, ISS
